# hsa-miR-494-5p

Organism: Homo sapiens
Source: DIANA-TarBase v9

Targets supported by HITS-CLIP (69):
- ADGRL1 (adhesion G protein-coupled receptor L1)
- AMMECR1L (AMMECR1 like)
- ANKRD52 (ankyrin repeat domain 52)
- ARID2 (AT-rich interaction domain 2)
- ARMC1 (armadillo repeat containing 1)
- ASH1L (ASH1 like histone lysine methyltransferase)
- BAIAP2 (BAR/IMD domain containing adaptor protein 2)
- BRD10 (bromodomain containing 10)
- CADM2 (cell adhesion molecule 2)
- CDC42BPA (CDC42 binding protein kinase alpha)
- CENPC (centromere protein C)
- CHERP (calcium homeostasis endoplasmic reticulum protein)
- CHTOP (chromatin target of PRMT1)
- CP (ceruloplasmin)
- CRISPLD2 (cysteine rich secretory protein LCCL domain containing 2)
- CTIF (cap binding complex dependent translation initiation factor)
- ENO2 (enolase 2)
- ENSG00000198211
- ENSG00000254692
- EPB41L2 (erythrocyte membrane protein band 4.1 like 2)
- FASN (fatty acid synthase)
- FHL5 (four and a half LIM domains 5)
- FNBP1 (formin binding protein 1)
- FOXG1 (forkhead box G1)
- FRY (FRY microtubule binding protein)
- G3BP2 (G3BP stress granule assembly factor 2)
- GOLM2 (golgi membrane protein 2)
- HNRNPM (heterogeneous nuclear ribonucleoprotein M)
- HSPA4L (heat shock protein family A (Hsp70) member 4 like)
- IL15RA (interleukin 15 receptor subunit alpha)
- ING4 (inhibitor of growth family member 4)
- KCNJ4 (potassium inwardly rectifying channel subfamily J member 4)
- LPIN1 (lipin 1)
- MAP4K4 (mitogen-activated protein kinase kinase kinase kinase 4)
- MAPK8 (mitogen-activated protein kinase 8)
- MATR3 (matrin 3)
- MDN1 (midasin AAA ATPase 1)
- MED13L (mediator complex subunit 13L)
- NELL2 (neural EGFL like 2)
- NT5E (5'-nucleotidase ecto)
- OPLAH (5-oxoprolinase, ATP-hydrolysing)
- OSMR (oncostatin M receptor)
- PEG10 (paternally expressed 10)
- PIP4K2B (phosphatidylinositol-5-phosphate 4-kinase type 2 beta)
- PRUNE2 (prune homolog 2 with BCH domain)
- RAB2A (RAB2A, member RAS oncogene family)
- RABGAP1 (RAB GTPase activating protein 1)
- RAPGEF4 (Rap guanine nucleotide exchange factor 4)
- RCOR1 (REST corepressor 1)
- RGMA (repulsive guidance molecule BMP co-receptor a)
- RORB (RAR related orphan receptor B)
- RPL35 (ribosomal protein L35)
- SCAP (SREBF chaperone)
- SNX2 (sorting nexin 2)
- SREBF2 (sterol regulatory element binding transcription factor 2)
- SSH2 (slingshot protein phosphatase 2)
- SYNE1 (spectrin repeat containing nuclear envelope protein 1)
- TGFBR2 (transforming growth factor beta receptor 2)
- TM9SF1 (transmembrane 9 superfamily member 1)
- TRIP12 (thyroid hormone receptor interactor 12)
- TUT4 (terminal uridylyl transferase 4)
- UBTF (upstream binding transcription factor)
- VDAC2 (voltage dependent anion channel 2)
- WNK1 (WNK lysine deficient protein kinase 1)
- WSCD2 (WSC domain sialate O sulfotransferase 2)
- XPO7 (exportin 7)
- ZBTB43 (zinc finger and BTB domain containing 43)
- ZFHX2 (zinc finger homeobox 2)
- ZNF428 (zinc finger protein 428)
